# MP_DECREASED_CHOLINERGIC_NEURON_NUMBER

Organism: Mus musculus
Source: MSigDB 2026.2.Mm, Mammalian Phenotype Ontology

fewer than normal numbers of the neurons that utilize acetylcholine as a neurotransmitter, including alpha-motor neurons of the spinal cord, cranial nerves innervating skeletal muscle, preganglionic sympathetic and postganglionic parasympathetic neurons

Members (8):
Acvrl1 Arx Egr3 Lhx8 Lmna Ngf Otc Sorl1

Exact source: MP:0015017
